Organism: Homo sapiens
Source: ChEA3 tissue library, circulatory
Content: genes co-expressed with the factor in samples of this tissue

Co-expressed genes (300):
ZNF621, USP45, ZNF439, ZNF470, FER, ZNF441, BCLAF3, ZDHHC17, GK5, SLC35A3, KANSL1L, ZNF780B, PCNX4, PUS7L, MYSM1, ALG11, ZNF37BP, ZNF37A, CLOCK, PPM1A, SHPRH, BMS1P1, POLK, FBXL4, NF1,
ZNF655, ZNF440, MON2, DNAJC24, PPIP5K2, MINDY2, SNX13, WHAMMP2, ZNF225, RBAK, WHAMMP3, TBL1XR1, S100PBP, ZNF546, RP11-504P24.3, CLHC1, ZNF562, TTC14, AGO3, RUFY3, CCDC91, PFN1P2, ZNF44, CDKL5, EFCAB6,
CCDC30, ZNF788P, USF3, UBN2, MLH3, CAPS2, TRIM4, THAP6, GABPB2, MYO9A, SPEF2, ZNF814, GPR155, CCDC14, CHD9, KIAA0825, DICER1, POLR1HASP, KIAA2012, CCDC171, ZNF224, STXBP4, RAB11FIP2, PURA, KRABD5,
ZNF529, MKLN1, ZNF626, DZIP3, ZNF780A, ZNF347, ZNF283, ARHGAP42, PEAK1, HLA-L, HECTD2, C4BPB, STK33, NBEAL1, NPHP3, SREK1, UBE3A, PRDM5, ZNF549, PPP1R12A, MAGI2, TTC39B, SMAD2, GOLGB1, TPTEP1,
DENND1B, MTX3, CPLANE1, CEP350, SHC4, TMEM161B, DNAJB14, TEX9, NCOA2, MBD5, OR11A1, THAP5, ZNF445, GADL1, MED13, CFAP69, ZNF197, TIGD1, ZNF280D, STK3, GPATCH2L, TMEM67, NHLRC3, PYGO1, TUBE1,
ANKRD20A19P, ZNF233, SMC5, PTAR1, ZBTB37, DELEC1, RGPD6, UTS2B, CCDC125, FTO, PGGT1B, CARF, SYNE1, PLEKHA5, ZNF154, DMTF1, MTO1, AKAP9, ZNF667, FBXO25, SLC25A16, VPS13B, CYB5R4, ACSM2B, ZNF891,
RP11-124L9.2, ZNF519, PHC3, ZNF587B, AL023806.1, ATP6AP1L, RP11-1023L17.1, VPS13A, DNAL1, CCDC122, ERBIN, ZNF528, SMAD4, BRWD1, AKR1B15, FAM106A, EFHC1, FGF13, TAOK1, FAM47E, ERVW-1, BRAF, HELB, PIK3C3, LCN15,
RP11-33B1.1, AC024560.3, ANGEL2, SCAF11, ZNF91, ZNF670-ZNF695, TERF1, ADH4, CLN5, KMT2C, NEK1, HYCC1, ARID2, CCDC66, UNC80, ZSCAN30, RAD50, CTD-2311M21.2, PTGR2, RP11-9J18.1, SCAND2P, FSD1L, SYT15, TCEANC2, DYRK2,
ZMYM6, GOLGA2P5, IGFL4, DDHD1, ASPA, NUFIP2, ZNF568, CCDC7, ZNF506, ATXN3, ATXN7, CCDC148, ZNF736, SERPINA10, ZNF611, AKAP11, DOK6, CA5B, OLA1P3, DPY19L2P2, ATXN1, BLTP1, RBM12B, DYNAP, PPP2R2B,
SH3YL1, NAB1, BMPR1A, ALMS1, ZNF252P, VNN3P, HACE1, ZEB2, KCTD18, RP11-308D16.2, ALPK1, LASP1NB, KLF8, INTS6, ACADSB, NOTCH2NLA, CHP2, TMEM106B, JAK2, REV3L, ODF2L, PDXDC2P, NEGR1, CREB1, TAB3,
ZFP14, TMEM45A, FAM13B, TRAPPC6B, TET2, EPS15, PTEN, CTD-2554C21.2, POU5F2, SAMD8, CNTLN, TYW5, HAPSTR1, ZNF844, XIAP, FAM120C, GOLGA2P11, TTC34, RNASEL, ZNF480, ZNF791, WFDC1, LHFPL5, RALGAPA1, LECT2,
SOS1, ASH1L, MFSD8, HELZ, AC008072.1, UGT1A1, USP34, TBC1D32, CCDC186, CLK4, GATAD1, ARHGAP5, PDE6A, BLOC1S6, PDZD8, CCDC144BP, ZNF615, ZNF548, GOLGA8N, RP11-484L7.2, ZNF638, ZNF419, ZNF160, WDFY2, CHRM5

Transcription factor: ZNF605 (zinc finger protein 605)
